Relations of Homo sapiens COL7A1 in curated interaction databases, through Pathway Commons

COL7A1 interacts with BMP1 (HPRD) [PMID 11986329]; CBFB (IntAct) [PMID 20195357]; COL1A1 (BioGRID/HPRD) [PMID 9169408]; COL4A1 (BioGRID/HPRD) [PMID 9169408]; DDRGK1 (BioGRID) [PMID 32807901]; FBXL2 (IntAct/HPRD) [PMID 16169070]; FN1 (BioGRID/HPRD) [PMID 7963647, 9169408]; HSPA8 (IntAct/HPRD) [PMID 16169070]; LAMA1 (HPRD) [PMID 9169408]; LAMA5 (BIND/BioGRID/HPRD) [PMID 9245798, 15774758]; LAMB3 (BioGRID/HPRD) [PMID 9989793]; LAMC2 (BioGRID/HPRD) [PMID 9989793]; LRRC57 (BioGRID) [PMID 22939629]; MIA3 (IntAct/BioGRID) [PMID 19269366, 27413011]; MMP2 (HPRD) [PMID 10652000]; MOV10 (BioGRID) [PMID 22658674]; NFKBIA (IntAct/BioGRID) [PMID 26496610]; NXF1 (BioGRID) [PMID 22658674]; SHKBP1 (IntAct/HPRD) [PMID 16169070]; SNCA (IntAct/BioGRID) [PMID 26496610]; TGOLN2 (BioGRID) [PMID 35696571]; THBS1 (BioGRID/HPRD) [PMID 9840442, 18254948]; VMA21 (BioGRID) [PMID 26496610]; ZC3H7A (IntAct/HPRD) [PMID 16169070].